Organism: Homo sapiens
Source: GenCC gene-disease validity submissions

Genes (1):
- CAMK2G (calcium/calmodulin dependent protein kinase II gamma): limited (autosomal dominant, Ambry Genetics); limited (autosomal dominant, ClinGen) PMID:23033978 PMID:24234437; limited (autosomal dominant, Illumina) PMID:23033978 PMID:30184290; strong (autosomal dominant, Labcorp Genetics (formerly Invitae)) PMID:23033978 PMID:28135719; 1 more

Disease: intellectual developmental disorder 59
Identifier: MONDO:0032795
